Organism: Xenopus laevis
Source: Alliance of Genome Resources disease annotations
Evidence codes: IEA electronic annotation

Associated genes (2):
- tmem165.L (transmembrane protein 165 L homeolog): implicated via orthology, IEA based on TMEM165 (Hsa)
- tmem165.S (transmembrane protein 165 S homeolog): implicated via orthology, IEA based on TMEM165 (Hsa)

Disease: congenital disorder of glycosylation type IIk
A congenital disorder of glycosylation type II that has material basis in an autosomal recessive mutation of the TMEM165 gene on chromosome 4q12.
Identifier: DOID:0070263
Synonyms: carbohydrate deficient glycoprotein syndrome type IIk; CDG2k; CDG IIk; CDGIIk; CDG syndrome type IIk; congenital disorder of glycosylation type 2K
Parent terms: is a congenital disorder of glycosylation type II; is a autosomal recessive disease
